Gene set: Congenital Absence Of Breast
Species: Homo sapiens
Database: Harmonizome dataset DisGeNET Gene-Disease Associations
Link: https://www.disgenet.org/browser/0/1/0/C0266009
Set type: disease
Association: gene-disease associations curated from genetic association studies
Measurement: genetic association by data aggregation from genome-wide association and other genetic association studies

Genes (15):
PLXND1, GMNN, ORC1, ORC4, LMNA, CDT1, KCTD1, IKBKG, TP63, REV3L, TBX3, ORC6, CDC6, CDC45, TWIST2
